Organism: Homo sapiens
Source: Alliance of Genome Resources disease annotations
Evidence codes: IAGP association of genotype and phenotype

Associated genes (1):
- HTR2A (5-hydroxytryptamine receptor 2A): implicated, IAGP PMID:22545912

Disease: bruxism
A sleep disorder that involves involuntarily grinding or clenching of the teeth while sleeping.
Identifier: DOID:2846
Synonyms: bruxism - teeth grinding; teeth grinding; teeth grinding disorder; teeth grinding disorders
Parent terms: is a tooth disease; is a sleep disorder
